Panel: Fetal anomalies (part 9 of 9)
Species: Homo sapiens
Database: PanelApp Australia gene panels (green: diagnostic grade; amber: borderline; red: low evidence)
Description: The Fetal Anomalies panel is intended to be used in the prenatal setting where multidisciplinary review (e.g. clinical geneticist, maternal-fetal medicine specialist, genetic pathologist, clinical scientist, paediatric subspecialist) considers a monogenic disorder is likely based on the presenting clinical features. It can also be used to direct analysis as part of fetal molecular autopsy. Common example clinical indications include: • Multiple structural anomalies • Suspected skeletal dysplasias (IUGR of placental origin should be excluded) • Large echogenic kidneys (in the absence of ureter or bladder outlet obstruction) • Major CNS abnormalities (excluding neural tube defects) • Multiple contractures (excluding isolated bilateral talipes) • Nuchal translucency of greater than 6.5mm plus another anomaly (that can include a minor finding) • Isolated non-immune fetal hydrops (detected at or after the routine 18-20-week scan in the second or third trimesters), defined as fluid/oedema in at least two compartments (e.g. skin, pleural, pericardial or ascites). Chromosomal microarray is strongly recommended prior to genomic testing. More targeted panels such as Hydrops, Ventriculomegaly, Arhthrogryposis are also available. This panel is based on a targeted virtual gene panel for developmental disorders developed by the PAGE (Prenatal Assessment of Genomes and Exomes) group, Lord et al 2019, and subsequent refinement by Genomics England/NHS Genomic Medicine Service. It incorporates panels used in the Melbourne Genomics Perinatal Molecular Autopsy study.

Genes on the panel, continued:
- PAX8: amber, (monoallelic; Hypothyroidism, congenital, due to thyroid dysgenesis or hypoplasia, MIM# 218700; Mayer-Rokitansky-K ster-Hauser syndrome (MRKHS)) PMID:33434492
- PAX7: red, (biallelic; Myopathy, congenital, progressive, with scoliosis, OMIM:618578; Myopathy, congenital, progressive, with scoliosis, MONDO:0032821)
- LZTFL1 (leucine zipper transcription factor like 1): green, (biallelic; Bardet-Biedl syndrome 17, MIM# 615994) PMID:22510444 PMID:23692385
- SCN3A: green, (monoallelic; Epilepsy, familial focal, with variable foci 4, MIM# 617935; Epileptic encephalopathy, early infantile, 62, MIM# 617938) PMID:32515017 PMID:30146301
- ETFA: green, (biallelic; Glutaric acidemia IIA, MIM#231680)
- TBC1D1: green, (monoallelic; CAKUT) PMID:26572137
- SCN1A: green, (monoallelic; Dravet syndrome, OMIM:607208; Arthrogryposis multiplex congenita) PMID:29543227 PMID:32928894
- DRC1: red, (biallelic; Ciliary dyskinesia, primary, 21, MIM# 615294) PMID:31960620 PMID:32108610
- COL13A1 (collagen type XIII alpha 1 chain): green, (biallelic; Myasthenic syndrome, congenital, 19, OMIM:616720; Congenital myasthenic syndrome 19, MONDO:0014745) PMID:31081514 PMID:28369367
- LARS2: green, (biallelic; Hydrops, lactic acidosis, and sideroblastic anemia, OMIM:617021) PMID:32442335 PMID:26537577
- BTD (biotinidase): red, (biallelic; Biotinidase deficiency, MIM# 253260)
- PCDH12: green, (biallelic; Diencephalic-mesencephalic junction dysplasia syndrome 1, MIM# 251280) PMID:27164683 PMID:30178464
- GDF2: red, (biallelic; hydrops; hydrothorax) PMID:32618121
- MPDU1: green, (biallelic; Congenital disorder of glycosylation, type If, MIM# 609180; MPDU1-CDG, MONDO:0012211) PMID:11733564 PMID:11733556
- DPM3: red, (biallelic; Muscular dystrophy-dystroglycanopathy (congenital with impaired intellectual development), type B, 15, 618992; Muscular dystrophy-dystroglycanopathy (limb-girdl) PMID:19576565 PMID:28803818
- PJA1 (praja ring finger ubiquitin ligase 1): amber, (x-linked; X-linked complex neurodevelopmental disorder, PJA1-related, MONDO:0100148) PMID:32530565
- TRIO: green, (monoallelic; Mental retardation, autosomal dominant 44, MIM# 617061) PMID:26721934 PMID:32109419
- CCDC88A: amber, (biallelic; PEHO syndrome-like (MIM#617507)) PMID:30392057 PMID:26917597
- SLC26A2: green, (biallelic; Achondrogenesis 1B, MIM#600972; Atelosteogenesis, type II, MIM#256050) PMID:20301483 PMID:20301689
- SMAD3: green, (monoallelic; Loeys-Dietz syndrome, SMAD3 related, MIM#613795, MONDO:0018954)
- CDKN1C: green, (monoallelic; Beckwith-Wiedemann syndrome, MIM# 130650; IMAGe syndrome, MIM# 614732) PMID:10424811 PMID:8841187
- IGF1R: green, (both monoallelic and biallelic; Insulin-like growth factor I, resistance to, MIM# 270450) PMID:31586944
- VCP: green, (monoallelic; Adams-Oliver syndrome MONDO:0007034, VCP-related) PMID:41979051
- DHRS3: amber, (biallelic; Craniosynostosis-scoliosis syndrome, MIM# 621499) PMID:40519748
- PLOD3: green, (biallelic; Lysyl hydroxylase 3 deficiency - MIM#612394; Stickler-syndrome like) PMID:30237576 PMID:18834968
- QSER1: red, (monoallelic; Neurodevelopmental disorder, MONDO:0700092, QSER1-related)
- NUP85: amber, (biallelic; Microcephaly, MONDO:0001149, NUP85-related) PMID:34170319
- DNAH8: red, (biallelic; Primary ciliary dyskinesia, MONDO:0016575, DNAH8-related) PMID:24307375
- GATA3: green, (monoallelic; Hypoparathyroidism, sensorineural deafness, and renal dysplasia, OMIM:146255; Hypoparathyroidism-deafness-renal disease syndrome, MONDO:0007797) PMID:29663634
- ACVRL1: green, (monoallelic; Telangiectasia, hereditary hemorrhagic, type 2, MIM# 600376) PMID:32170914 PMID:26126400
- TRPS1: red, (monoallelic; Trichorhinophalangeal syndrome, type I, OMIM #190350; Trichorhinophalangeal syndrome, type III, OMIM #190351) PMID:10615131 PMID:11950061
- ADAMTS9: red, (biallelic; Nephropathy-related ciliopathy, MONDO:0022409, ADAMTS9-related) PMID:30609407
- MYH2: green, (both monoallelic and biallelic; Proximal myopathy and ophthalmoplegia, OMIM:605637; Myopathy, proximal, and ophthalmoplegia, MONDO:0011577) PMID:20418530 PMID:15548556
- SF3B4: green, (monoallelic; Acrofacial dysostosis 1, Nager type, MIM# 154400) PMID:22541558
- DHDDS: red, (monoallelic; Developmental delay and seizures with or without movement abnormalities, MIM#617836) PMID:29100083
- SEMA3E: amber, (monoallelic; CHARGE syndrome  - MIM#214800) PMID:31691538 PMID:31464029
- GLB1: green, (biallelic; GM1-gangliosidosis, type I MIM#230500; GM1-gangliosidosis, type II MIM# 230600) PMID:24156116
- CFAP410: green, (biallelic; Spondylometaphyseal dysplasia, axial, MIM# 602271) PMID:26974433 PMID:27548899
- FLT4: green, (monoallelic; Congenital heart defects, multiple types, 7, MIM#	618780; Lymphatic malformation 1, MIM# 153100) PMID:30232381 PMID:9817924
- NPC2: amber, (biallelic; Niemann-pick disease, type C2, MIM# 607625) PMID:29928259
- CHD8: amber, (monoallelic; {Autism, susceptibility to, 18} 615032; CHD8-related neurodevelopmental syndrome) PMID:31980904
- ATP11A: amber, (monoallelic; Leukodystrophy, hypomyelinating, 24 , MIM# 619851) PMID:34403372
- BCKDHA: red, (biallelic; Maple syrup urine disease, type Ia, MIM# 248600)
- SOS1: green, (monoallelic; Noonan syndrome 4, MIM# 610733) PMID:17143285 PMID:17143282
- MYL9 (myosin light chain 9): green, (biallelic; Megacystis-microcolon-intestinal hypoperistalsis syndrome, MIM#619365) PMID:32621347 PMID:33264186
- TTC21B: green, (biallelic; Nephronophthisis 12, MIM# 613820; Short-rib thoracic dysplasia 4 with or without polydactyly, MIM# 613819) PMID:29068549 PMID:25492405
- BANF1: red, (biallelic; Nestor-Guillermo progeria syndrome, MIM# 614008) PMID:32783369 PMID:21549337
- TRRAP: green, (monoallelic; Developmental delay with or without dysmorphic facies and autism- #618454; multiple congenital anomalies) PMID:30827496
- PIP5K1C: green, (biallelic; Lethal congenital contractural syndrome 3 - #611369) PMID:17701898 PMID:38491417
- CPAMD8: green, (biallelic; Anterior segment dysgenesis 8, MIM# 617319) PMID:32274568
- GSC: green, (biallelic; Short stature-auditory canal atresia-mandibular hypoplasia-skeletal anomalies syndrome, MONDO:0011227; Short stature, auditory canal atresia, mandibular hypopla) PMID:24290375
- WDR44: green, (x-linked; Ciliopathy, MONDO:0005308, WDR44-related)
- NARS1: green, (both monoallelic and biallelic; Neurodevelopmental disorder with microcephaly, impaired language, and gait abnormalities, autosomal recessive - MIM#619091; Neurodevelopmental disorder with mic) PMID:32738225 PMID:32788587
- INTU: green, (biallelic; INTU-related skeletal ciliopathy, MONDO:1060154) PMID:27158779 PMID:29451301
- TXNL4A: green, (biallelic; Burn-McKeown syndrome, MIM# 608572) PMID:25434003
- MED13L: green, (monoallelic; Impaired intellectual development and distinctive facial features with or without cardiac defects MIM#616789) PMID:33930262 PMID:29959045
- SETD2: green, (monoallelic; Luscan-Lumish syndrome, MIM#616831) PMID:29681085
- MYH7: green, (monoallelic; Ebstein anomaly; Laing distal myopathy, MIM# 160500) PMID:22859017 PMID:26337809
- DHH: red, (biallelic; 46XY gonadal dysgenesis with minifascicular neuropathy MIM#607080) PMID:31018998 PMID:29471294
- RAB11B: green, (monoallelic; Neurodevelopmental disorder with ataxic gait, absent speech, and decreased cortical white matter, MIM# 617807) PMID:29106825
- CCDC39: green, (biallelic; Ciliary dyskinesia, primary, 14, MIM# 613807) PMID:21131972 PMID:23255504
- NKX2-1: amber, (monoallelic; Choreoathetosis, hypothyroidism, and neonatal respiratory distress - MIM#610978) PMID:23911641 PMID:11854319
- MYOCD: green, (both monoallelic and biallelic; Megabladder, congenital, OMIM:618719; Megabladder, congenital, MONDO:0032879) PMID:31513549
- BMP1 (bone morphogenetic protein 1): green, (biallelic; Osteogenesis imperfecta, type XIII , MIM#614856) PMID:28513615 PMID:25402547
- TBX4: green, (biallelic; Amelia, posterior, with pelvic and pulmonary hypoplasia syndrome, MIM# 601360; Ischiocoxopodopatellar syndrome with or without pulmonary arterial hypertension, ) PMID:23592887 PMID:31151956
- MRPS22: green, (biallelic; Combined oxidative phosphorylation deficiency 5 (MIM#611719)) PMID:28425981 PMID:21189481
- PSMF1: green, (biallelic; Arthrogryposis multiplex congenita 8, neurogenic type, MIM# 621695) PMID:41986367
- ADGRG6: green, (biallelic; Lethal congenital contracture syndrome 9, OMIM #616503) PMID:30549416 PMID:26004201
- CAMK2B (calcium/calmodulin dependent protein kinase II beta): amber, (monoallelic; Mental retardation, autosomal dominant 54, MIM# 617799) PMID:29100089 PMID:29560374
- FANCE: green, (biallelic; Fanconi anaemia, complementation group E, MIM# 600901; MONDO:0010953) PMID:20301575 PMID:11001585
- FTO: green, (biallelic; Growth retardation, developmental delay, facial dysmorphism - MIM#612938; multiple congenital malformations) PMID:19234441 PMID:19559399
- DYNC2LI1: green, (biallelic; Short-rib thoracic dysplasia 15 with polydactyly, MIM#617088) PMID:33030252
- SCN7A: red, (biallelic; Holoprosencephaly) PMID:32732226
- NGLY1: red, (biallelic; Congenital disorder of deglycosylation, MIM# 615273) PMID:24651605 PMID:27388694
- MID1: green, (x-linked; Opitz GBBB syndrome, type I (MIM#300000)) PMID:1103076 PMID:9354791
- MINPP1: green, (biallelic; Pontocerebellar hypoplasia, type 16 - MIM#619527) PMID:33257696 PMID:33168985
- MEIS2: green, (monoallelic; Cardiac malformation, cleft lip/palate, microcephaly, and digital anomalies, MONDO:0010970; Cleft palate, cardiac defects, and mental retardation, OMIM:600987) PMID:30055086 PMID:27225850
- ERGIC1 (endoplasmic reticulum-golgi intermediate compartment 1): green, (biallelic; Arthrogryposis multiplex congenita 2, neurogenic type; OMIM # 208100) PMID:28317099 PMID:34037256
- GLI1: green, (both monoallelic and biallelic; Polydactyly, preaxial I, OMIM:174400; Polydactyly, postaxial, type A8, MONDO:0029130) PMID:34721536 PMID:31621941
- CNBP: red, (monoallelic; Myotonic dystrophy 2, MIM#602668)
- AMOT: red, (x-linked; Congenital hydrocephalus MONDO:0016349, AMOT-related) PMID:40892511
- PPA2: red, (biallelic; Sudden cardiac failure, alcohol-induced, 617223; Sudden cardiac failure, infantile, 617222) PMID:27523598 PMID:34400813
- MEGF8 (multiple EGF like domains 8): green, (biallelic; Carpenter syndrome 2, MIM #614976) PMID:3993675
- CDKL5: green, (x-linked; Developmental and epileptic encephalopathy 2, MIM# 300672) PMID:19793311
- UPF3B: red, (x-linked; Mental retardation, X-linked, syndromic 14, MIM# 300676) PMID:32667670 PMID:19377476
- SPARC: red, (biallelic; Osteogenesis imperfecta, type XVII, OMIM:616507; Osteogenesis imperfecta type 17, MONDO:0014672)
- FLVCR1: green, (biallelic; neurodevelopmental disorder MONDO:0700092, FLVCR1-related; Ataxia, posterior column, with retinitis pigmentosa, MIM#609033) PMID:39306721
- PLG: green, (biallelic; Plasminogen deficiency, type I, MIM# 217090; Hydrocephalus) PMID:9242524 PMID:10233898
- CILK1: green, (biallelic; Endocrine-cerebroosteodysplasia, OMIM:612651; Endocrine-cerebro-osteodysplasia syndrome, MONDO:0012980) PMID:24853502 PMID:19185282
- CFTR: green, (biallelic; Cystic fibrosis, MIM# 219700)
- IFT52: green, (biallelic; Short-rib thoracic dysplasia 16 with or without polydactyly, OMIM:617102; Short-rib thoracic dysplasia 16 with or without polydactyly, MONDO:0014915) PMID:27466190 PMID:26880018
- DZIP1L: amber, (biallelic; Polycystic kidney disease 5, 617610) PMID:28530676
- TTC7A: green, (biallelic; Gastrointestinal defects and immunodeficiency syndrome, MIM# 243150) PMID:24417819 PMID:24292712
- HOXD12: amber, (monoallelic; Clubfoot (non-syndromic) MONDO:0007342) PMID:38663984
- CENPF: green, (biallelic; Stromme syndrome, MIM#243605) PMID:25564561 PMID:28407396
- UBTF: red, (monoallelic; Neurodegeneration, childhood-onset, with brain atrophy, MIM# 617672; MONDO:0044701) PMID:28777933 PMID:29300972
- SLC45A1: red, (biallelic; Intellectual developmental disorder with neuropsychiatric features, MIM# 617532) PMID:28434495
- RAC1 (Rac family small GTPase 1): green, (monoallelic; Intellectual developmental disorder, autosomal dominant 48 MIM#617751) PMID:30712878 PMID:28886345
- ANO5: red, (both monoallelic and biallelic; Gnathodiaphyseal dysplasia, MIM# 166260; Miyoshi muscular dystrophy 3, MIM# 613319)
- ASS1 (argininosuccinate synthase 1): red, (biallelic; Citrullinemia, MIM# 215700)
- EVC: green, (biallelic; Ellis-van Creveld syndrome, MIM# 225500) PMID:23220543
- DKC1: green, (x-linked; Dyskeratosis congenita, X-linked MIM#305000; Hoyeraal-Hreidarsson syndrome (HHS)) PMID:31269755 PMID:26951492
- ITGA6: green, (biallelic; Epidermolysis bullosa, junctional, with pyloric stenosis MIM#226730) PMID:31502654 PMID:27607025
- ACTC1: green, (monoallelic; Atrial septal defect 5, MIM# 612794; Cardiomyopathy, hypertrophic, 11 MIM# 612098) PMID:24461919 PMID:31430208
- VPS50: amber, (biallelic; Neurodevelopmental disorder with microcephaly, seizures, and neonatal cholestasis , MIM#619685) PMID:34037727 PMID:38876772
- EIF3A: green, (monoallelic; Syndromic disease (MONDO:0002254), EIF3A-related) PMID:41033306
- TELO2: green, (biallelic; TELO2-related intellectual disability-neurodevelopmental disorder, MONDO:0014848; You-Hoover-Fong syndrome, OMIM:616954) PMID:27132593 PMID:28944240
- ROBO3: green, (biallelic; Gaze palsy, familial horizontal, with progressive scoliosis 1, MONDO:0020790; Gaze palsy, familial horizontal, with progressive scoliosis, 1, OMIM:607313) PMID:16525029 PMID:15105459
- ADSL: green, (biallelic; Adenylosuccinase deficiency, MIM# 103050) PMID:1302001 PMID:22180458
- VPS51: green, (biallelic; Pontocerebellar hypoplasia, type 13, MIM# 618606) PMID:31207318
- ADARB1: amber, (biallelic; Neurodevelopmental disorder with hypotonia, microcephaly, and seizures, MIM#618862) PMID:32220291 PMID:32719099
- KIF14: green, (biallelic; Lethal fetal cerebrorenogenitourinary agenesis/hypoplasia syndrome, MONDO:0014552; Microcephaly 20, primary, autosomal recessive, OMIM:617914) PMID:29343805 PMID:24128419
- LRRC56 (leucine rich repeat containing 56): green, (biallelic; Ciliary dyskinesia, primary, 39, OMIM:618254; Ciliary dyskinesia, primary, 39, MONDO:0032637) PMID:30388400
- MTX2: green, (biallelic; Mandibuloacral dysplasia progeroid syndrome - MIM#619127) PMID:32917887
- BCORL1: amber, (x-linked; Congenital anomaly of the kidney and urinary tract, MONDO:0019719, BCORL1-related)
- ORC1: green, (biallelic; Meier-Gorlin syndrome 1, MIM# 224690)
- ERCC4: green, (biallelic; Fanconi anaemia, complementation group Q, MIM# 615272; MONDO:0014108) PMID:23623386 PMID:8797827
- DHRSX: green, (biallelic; Congenital disorder of glycosylation, type 1DD, MIM# 301133) PMID:38821050
- PDE6D: green, (biallelic; Joubert syndrome 22 - MIM#615665) PMID:30423442 PMID:24166846
- TUBB (tubulin beta class I): green, (monoallelic; Cortical dysplasia, complex, with other brain malformations 6, MIM#615771) PMID:23246003
- GNAI1: red, (monoallelic; GNAI1 syndrome; Developmental delay, seizures, and hypotonia) PMID:28135719 PMID:33473207
- B3GNT2 (UDP-GlcNAc:betaGal beta-1,3-N-acetylglucosaminyltransferase 2): amber, (biallelic; Walker-Warburg syndrome) PMID:23359570 PMID:23877401
- ALPK3: green, (biallelic; Cardiomyopathy, familial hypertrophic 27 - #618052)
- B9D2: green, (biallelic; Joubert syndrome 34, OMIM:614175; Meckel syndrome 10, OMIM:614175) PMID:21763481 PMID:31411728
- DYNC1I1: green, (monoallelic; Split-hand/split-foot malformation (SHFM) MONDO:0016576, DYNC1I1-related) PMID:22914741 PMID:25231166
- PEX12: green, (biallelic; Peroxisome biogenesis disorder 3A (Zellweger), MIM# 614859) PMID:21031596
- CBY1: green, (biallelic; Joubert syndrome, MONDO:0018772, CBY1-related) PMID:33131181 PMID:25103236
- PFKM: red, (biallelic; Glycogen storage disease VII, OMIM:232800; Glycogen storage disease VII, MONDO:0009295)
- FBRSL1: green, (monoallelic; Camptodactyly, impaired intellectual development, and facial dysmorphism syndrome, MIM# 621722) PMID:32424618 PMID:34805182
- ATP1A3: green, (monoallelic; ATP1A3-associated neurological disorder, MONDO:0700002)
- EMC1: green, (biallelic; Cerebellar atrophy, visual impairment, and psychomotor retardation, MIM# 616875) PMID:26942288 PMID:29271071
- NOTCH1: green, (monoallelic; Adams-Oliver syndrome 5 (MIM#616028)) PMID:25963545 PMID:25132448
- MLYCD: green, (biallelic; Malonyl-CoA decarboxylase deficiency, MIM# 248360) PMID:12955715
- NUS1: red, (biallelic; Congenital disorder of glycosylation, type 1aa, MIM#617082) PMID:31656175 PMID:29100083
- HCFC1: green, (x-linked; Mental retardation, X-linked 3 (methylmalonic acidaemia and homocysteinaemia, cblX type) MIM# 309541) PMID:34164576 PMID:24011988
- C2CD3: green, (biallelic; Orofaciodigital syndrome XIV, MIM# 615948; MONDO:0014413) PMID:24997988 PMID:26477546
- BLTP1: green, (biallelic; Alkuraya-Kucinskas syndrome MIM#617822) PMID:28749478 PMID:30485398
- TMEM94: green, (biallelic; Intellectual developmental disorder with cardiac defects and dysmorphic facies, OMIM:618316)
- BPNT2: green, (biallelic; Chondrodysplasia with joint dislocations, GPAPP type MIM#614078) PMID:22887726 PMID:21549340
- BORCS5: green, (biallelic; Neurodegeneration, infantile-onset, with optic atrophy and structural brain abnormalities 2, MIM# 621704) PMID:40385417 PMID:42012897
- DVL1: green, (monoallelic; Robinow syndrome, autosomal dominant 2 (MIM#616331)) PMID:25817014 PMID:25817016
- NEK10: red, (biallelic; Ciliary dyskinesia, primary, 44 - MIM#618781) PMID:31959991
- DBT: red, (biallelic; Maple syrup urine disease, type II (MIM#248600)) PMID:9239422 PMID:10915611
- GRIN2B: green, (monoallelic; GRIN2B-related complex neurodevelopmental disorder MONDO:0700350; Developmental and epileptic encephalopathy 27 MIM#616139) PMID:28377535
- BCKDHB: red, (biallelic; Maple syrup urine disease, type Ib, MIM# 248600)
- BCOR: green, (x-linked; Microphthalmia, syndromic 2, MIM# 300166; Oculofaciocardiodental syndrome) PMID:29974297
- KLHL7: green, (biallelic; PERCHING syndrome, MONDO:0014890; PERCHING syndrome, OMIM:617055) PMID:27392078 PMID:29074562
- MYMK: green, (biallelic; Carey-Fineman-Ziter syndrome, MONDO:0009700; Carey-Fineman-Ziter syndrome, OMIM:254940) PMID:28681861
- NUP188: green, (biallelic; Sandestig-Stefanova syndrome, 618804; microcephaly) PMID:32021605 PMID:28726809
- BLM: green, (biallelic; Bloom Syndrome MIM# 210900) PMID:17407155 PMID:9285778
- RBBP8: green, (biallelic; Jawad syndrome, MIM# 251255; Seckel syndrome 2, MONDO:0011715) PMID:26333564 PMID:24440292
- TAF13: amber, (biallelic; Intellectual developmental disorder, autosomal recessive 60, MIM# 617432) PMID:28257693 PMID:40679298
- RNU12: green, (biallelic; Craniosynostosis-anal anomalies-porokeratosis syndrome MONDO:0011287) PMID:34085356
- RAB34: green, (biallelic; Orofaciodigital syndrome 20, MIM#620718)
- ITGA7: red, (biallelic; Muscular dystrophy, congenital, due to ITGA7 deficiency, MIM# 613204) PMID:9590299
- EIF2B3: amber, (biallelic; Leukoencephalopathy with vanishing white matter, MIM#603896) PMID:28597716
- CPLANE1: green, (biallelic; Joubert syndrome 17, MIM# 614615; MONDO:0013824) PMID:22425360 PMID:24178751
- NAGA: amber, (biallelic; Kanzaki disease (MIM# 609242); Schindler disease, type I and type II (MIM#609241)) PMID:11313741 PMID:31468281
- FOLR1: red, (biallelic; Neurodegeneration due to cerebral folate transport deficiency, MIM# 613068) PMID:19732866 PMID:30420205
- PGAP3: green, (biallelic; Hyperphosphatasia with mental retardation syndrome 4, MIM# 615716, MONDO:0014318) PMID:24439110 PMID:29620724
- SIK3: amber, (biallelic; Spondyloepimetaphyseal dysplasia, Krakow type, 618162) PMID:30232230 PMID:22318228
- PRKAR1A: green, (monoallelic; Acrodysostosis 1, with or without hormone resistance, MIM#101800)
- DARS2: red, (biallelic; Leukoencephalopathy with brain stem and spinal cord involvement and lactate elevation, MIM# 611105) PMID:17384640 PMID:15002045
- KCNQ5: red, (monoallelic; Mental retardation, autosomal dominant 46, MIM# 617601) PMID:28669405 PMID:30359776
- DNAAF3: green, (biallelic; Ciliary dyskinesia, primary, 2, MIM# 606763) PMID:22387996 PMID:32622824
- HYLS1: green, (biallelic; Hydrolethalus syndrome (MIM#236680); Ciliopathy) PMID:15843405 PMID:18648327
- BBS12: green, (biallelic; Bardet-Biedl syndrome 12, MIM# 615989) PMID:19797195 PMID:29633607
- KIF5C: green, (monoallelic; Cortical dysplasia, complex, with other brain malformations 2, OMIM:615282; Complex cortical dysplasia with other brain malformations 2, MONDO:0014116) PMID:23603762 PMID:23033978
- RIPK4: green, (biallelic; Popliteal pterygium syndrome, Bartsocas-Papas type, MIM# 263650) PMID:28425981 PMID:28940926
- MITF: green, (biallelic; COMMAD syndrome, MIM# 617306) PMID:27889061 PMID:32541011
- HSD17B10: amber, (x-linked; HSD10 mitochondrial disease, MIM# 300438)
- CCN2: amber, (biallelic; Kyphomelic dysplasia) PMID:39506047
- MED11: amber, (biallelic; Neurodegeneration with developmental delay, early respiratory failure, myoclonic seizures, and brain abnormalities, MIM# 620327) PMID:36001086
- EOMES: red, (biallelic; microcephaly; polymicrogyria) PMID:17353897
- SGSH: red, (biallelic; Mucopolysaccharidosis type IIIA (Sanfilippo A), MIM# 252900; MONDO:0009655) PMID:7493035 PMID:9158154
- ARX (aristaless related homeobox): green, (x-linked; Hydranencephaly with abnormal genitalia, MIM# 300215; Lissencephaly, X-linked 2, MIM# 300215) PMID:14722918 PMID:12379852
- COX10: amber, (biallelic; Mitochondrial complex IV deficiency, nuclear type 3, MIM# 619046) PMID:10767350 PMID:12928484
- TBX20: green, (monoallelic; Atrial septal defect 4, MIM# 611363) PMID:17668378 PMID:19762328
- AMACR: red, (biallelic; Bile acid synthesis defect, congenital, 4, MIM# 214950) PMID:31951345 PMID:24735479
- LAMB2 (laminin subunit beta 2): amber, (biallelic; Pierson syndrome-MIM#609049; Nephrotic syndrome, type 5, with or without ocular abnormalities-MIM#614199) PMID:16450351
- CELSR3: green, (biallelic; Neurodevelopmental disorder (MONDO#0700092), CELSR3-related) PMID:38429302
- SCYL2: green, (biallelic; Arthrogryposis multiplex congenita 4, neurogenic, with agenesis of the corpus callosum - #618766) PMID:31960134 PMID:26203146
- SIX1: red, (monoallelic; Deafness, autosomal dominant 23 (MIM# 605192); Branchiootic syndrome 3 (MIM# 608389))
- ATP5PO: green, (biallelic; Mitochondrial complex V (ATP synthase) deficiency, nuclear type 7, MIM# 620359) PMID:35621276 PMID:34954817
- CCND2: green, (monoallelic; Megalencephaly-polymicrogyria-polydactyly-hydrocephalus syndrome 3 MIM#615938) PMID:24705253
- CTSA: green, (biallelic; Galactosialidosis, MIM# 256540) PMID:7759227
- SMARCB1: green, (monoallelic; Coffin-Siris syndrome 3, OMIM #614608) PMID:22426308 PMID:22726846
- ZNHIT3: green, (biallelic; PEHO syndrome, MIM# 260565) PMID:28335020
- EFNB1: green, (other; Craniofrontonasal dysplasia, MIM# 304110; Diaphragmatic hernia) PMID:32022998 PMID:30469162
- PIGN: green, (biallelic; Multiple congenital anomalies-hypotonia-seizures syndrome 1, MONDO:0013563; Multiple congenital anomalies-hypotonia-seizures syndrome 1, OMIM:614080) PMID:27038415 PMID:24852103
- PAFAH1B1: green, (monoallelic; Lissencephaly 1, MIM# 607432; Subcortical laminar heterotopia, MIM# 607432) PMID:11754098 PMID:18285425
- PPP3CA: amber, (monoallelic; Arthrogryposis, cleft palate, craniosynostosis, and impaired intellectual development MIM#618265) PMID:29432562 PMID:28942967
- ZFYVE26: red, (biallelic; Spastic paraplegia 15, autosomal recessive MIM#270700) PMID:34057829
- HR: red, (biallelic; Atrichia with papular lesions MIM#209500)
- TNNI2: green, (monoallelic; Arthrogryposis multiplex congenita, distal, type 2B MIM#601680) PMID:17194691 PMID:25340332
- EHBP1L1: green, (biallelic; non-immune hydrops fetalis MONDO:0009369, EHBP1L1-related) PMID:26833786
- NDUFA1: red, (x-linked; Mitochondrial complex I deficiency, nuclear type 12 MIM#301020) PMID:29506883 PMID:19185523
- OSTM1: green, (biallelic; Osteopetrosis, autosomal recessive 5 (MIM#259720)) PMID:12627228 PMID:15108279
- RAB11A (RAB11A, member RAS oncogene family): red, (monoallelic; Epilepsy and intellectual disability) PMID:29100083
- DISP1: green, (both monoallelic and biallelic; Holoprosencephaly 10, MIM# 621143) PMID:27363716 PMID:19184110
- EBP: green, (x-linked; Chondrodysplasia punctata, X-linked dominant MIM#302960; Conradi-Hunermann syndrome)
- FANCM (FA complementation group M): red, (biallelic; Fanconi anaemia)
- CDON: green, (monoallelic; Holoprosencephaly 11, MIM# 614226; MONDO:0013642) PMID:21802063 PMID:26529631
- SLC39A8: green, (biallelic; Congenital disorder of glycosylation, type IIn , MIM#616721) PMID:26637978 PMID:26637979
- COLGALT1: green, (biallelic; Brain small vessel disease 3, MIM# 618360) PMID:30412317 PMID:33709034
- PHC1: red, (biallelic; Microcephaly 11, primary, autosomal recessive, MIM#615414) PMID:23418308
- GTF2H5: green, (biallelic; Trichothiodystrophy 3, photosensitive (MIM# 616395)) PMID:15220921 PMID:24986372
- LMBRD1: red, (biallelic; Methylmalonic aciduria and homocystinuria, cblF type, MIM# 277380)
- GAS2L2: red, (biallelic; ?Ciliary dyskinesia, primary, 41 - OMIM#618449) PMID:30665704
- ATP6V0A2: green, (biallelic; Cutis laxa, autosomal recessive, type IIA, MIM# 219200; Wrinkly skin syndrome, MIM#278250) PMID:29952037 PMID:22773132
- CIROP: green, (biallelic; Heterotaxy; congenital heart defects) PMID:34903892
- ZMYM2: green, (monoallelic; Neurodevelopmental-craniofacial syndrome with variable renal and cardiac abnormalities - MIM#619522) PMID:32891193
- WDPCP: green, (biallelic; Bardet-Biedl syndrome 15, MIM# 615992; OFD) PMID:20671153 PMID:25427950
- BCAS3: green, (biallelic; Hengel-Maroofian-Schols syndrome, MIM# 619641) PMID:34022130
- SOX11: green, (monoallelic; Coffin-Siris syndrome 9, OMIM # 615866) PMID:24886874 PMID:33785884
- POR: green, (biallelic; Antley-Bixler syndrome with genital anomalies and disordered steroidogenesis 201750; Disordered steroidogenesis due to cytochrome P450 oxidoreductase 613571)
- IFT81: green, (biallelic; Short-rib thoracic dysplasia 19 with or without polydactyly, MONDO:0033485; Short-rib thoracic dysplasia 19 with or without polydactyly, OMIM:617895) PMID:30080953 PMID:26275418
- XPA: red, (biallelic; Xeroderma pigmentosum, group A, OMIM# 278700) PMID:26302748 PMID:25566891
- CDK5RAP3: amber, (biallelic; Neurodevelopmental disorder, MONDO:0700092, CDK5RAP3-related) PMID:42045457
- YAP1: green, (monoallelic; Coloboma, ocular, with or without hearing impairment, cleft lip/palate, and/or mental retardation, MIM#120433) PMID:24462371 PMID:27267789
- IFT80: green, (biallelic; Short-rib thoracic dysplasia 2 with or without polydactyly, MIM# 611263; MONDO:0012644) PMID:17468754 PMID:19648123
- CUL7: green, (biallelic; 3-M syndrome 1, MIM# 273750; Yakut short stature syndrome) PMID:16142236 PMID:19225462
- IFIH1: green, (monoallelic; Aicardi-Goutieres syndrome 7 MIM#615846; Singleton-Merten syndrome 1, MIM#	182250) PMID:25542954 PMID:31898846
- KDR: green, (monoallelic; Tetralogy of Fallot) PMID:34113005 PMID:30232381
- AFF2: red, (x-linked; Mental retardation, X-linked, FRAXE type 309548) PMID:8334699 PMID:21739600
- INTS8: red, (biallelic; Neurodevelopmental disorder with cerebellar hypoplasia and spasticity  (MIM#618572)) PMID:28542170
- RPS10: green, (monoallelic; Diamond-Blackfan anaemia 9, MIM# 613308) PMID:20116044 PMID:23718193
- EZH2: green, (monoallelic; Weaver syndrome MIM#277590) PMID:29244146 PMID:23865096
- ALX3: green, (biallelic; Frontonasal dysplasia 1, MIM#136760) PMID:19409524
- MUC3A: red, (monoallelic; Congenital pulmonary airway malformation, MONDO:0016580, MUC3A-related) PMID:40949908
- HYAL2: green, (biallelic; Muggenthaler-Chowdhury-Chioza syndrome, MIM# 621063) PMID:34906488 PMID:28081210
- LAGE3: green, (x-linked; Galloway-Mowat syndrome 2, X-linked - MIM#301006) PMID:31069511 PMID:28805828
- ANKRD11: green, (monoallelic; KBG syndrome, MIM# 148050) PMID:21782149 PMID:33461977
- MAT1A: red, (both monoallelic and biallelic; Hypermethioninemia, persistent, autosomal dominant, due to methionine adenosyltransferase I/III deficiency MIM#250850; Methionine adenosyltransferase deficiency) PMID:27604308 PMID:7560086
- ROR2 (ROR family WNT receptor 2): green, (both monoallelic and biallelic (but biallelic mutations cause a more severe disease form); Brachydactyly, type B1 MIM#113000; Robinow syndrome, autosomal recessive MIM#268310) PMID:10932186 PMID:10932187
- JAM3: green, (biallelic; Haemorrhagic destruction of the brain, subependymal calcification, and cataracts, MIM# 613730) PMID:23255084 PMID:21109224
- PIK3R1: green, (both monoallelic and biallelic; SHORT syndrome, MIM#269880)
- AP3B1: red, (biallelic; Hermansky-Pudlak syndrome 2, MIM# 608233; MONDO:0011997) PMID:10024875 PMID:11809908
- ADAMTSL2: green, (biallelic; Geleophysic dysplasia 1, MIM#231050) PMID:21415077
- WDR45: red, (x-linked; Neurodegeneration with brain iron accumulation 5, MIM# 300894; Rett syndrome) PMID:30842224 PMID:23176820
- NR0B1: amber, (x-linked; 46XY sex reversal 2, dosage-sensitive MIM#300018) PMID:7951319 PMID:23384712
- KPTN: amber, (biallelic; Mental retardation, autosomal recessive 41 (MIM#615637)) PMID:24239382 PMID:32358097
- ATAD1: green, (biallelic; Hyperekplexia 4 - #618011) PMID:28180185 PMID:29390050
- UBE3A: red, (monoallelic; Angelman syndrome MIM#105830)
- MYH11: green, (both monoallelic and biallelic; Megacystis-microcolon-intestinal hypoperistalsis syndrome 2 (MIM#619351)) PMID:29575632 PMID:25407000
